Disease: autosomal recessive nonsyndromic deafness 88
Species: Mus musculus
Database: Rat Genome Database disease ontology annotations
Description: An autosomal recessive nonsyndromic deafness that has material basis in mutation in the ELMOD3 gene on chromosome 2p11.
Identifier: DOID:0110533
Synonyms: autosomal recessive deafness 88; AUTOSOMAL RECESSIVE NONSYNDROMIC HEARING LOSS 88; DFNB88
Parent terms: is a autosomal recessive nonsyndromic deafness
Evidence codes: IAGP association of genotype and phenotype; ISO sequence orthology

Genes annotated directly (1):
- Elmod3 (ELMO/CED-12 domain containing 3): IAGP from MouseDO; ISO from OMIM; ISO from ClinVar PMID:25741868
